# PCWH syndrome

Organism: Xenopus laevis
Source: Alliance of Genome Resources disease annotations
Evidence codes: IEA electronic annotation

A syndrome that is characterized by the association of the features of Waardenburg-Shah syndrome (sensorineural hearing loss, pigmentary abnormalities and Hirschsprung disease; see this term) with neurological features, including: neonatal hypotonia, intellectual deficit (of variable severity), nystagmus, progressive spasticity, ataxia and epilepsy, and has material basis in heterozygous mutation in the SRY-box 10 (SOX10) gene on chromosome 22q13.

Associated genes (2):
- sox10.L (SRY-box 10 L homeolog): implicated via orthology, IEA based on SOX10 (Hsa)
- sox10.S (SRY-box 10 S homeolog): implicated via orthology, IEA based on SOX10 (Hsa)

Identifier: DOID:0090111
Synonyms: neurologic Waardenburg-Shah syndrome; PCWH; Peripheral demyelinating neuropathy-central dysmyelinating leukodystrophy-Hirschsprung disease-Waardenburg syndrome; Peripheral Demyelinating Neuropathy, Central Dysmyelination, Waardenburg Syndrome, and Hirschsprung Disease; Waardenburg-Shah syndrome, neurologic variant
Parent terms: is a Hirschsprung's disease; is a polyneuropathy; is a Nervous System Heredodegenerative Disorders; is a Waardenburg syndrome
